regulation of translation at postsynapse
Sus scrofa, Gene Ontology annotations

Any process that regulates translation occurring at the postsynapse.

Identifier: GO:0140245
Parent terms: is a regulation of translation at synapse
Aspect: biological process
Evidence codes: IBA biological aspect of ancestor

Genes annotated directly (1):
- EEF2K (eukaryotic elongation factor 2 kinase): involved in, IBA
